Organism: Homo sapiens
Source: Probes & Drugs

Targets (5):
- AMPC: biochemical pActivity 4.05
- GAA (alpha glucosidase): biochemical pActivity 4.25
- HTT (huntingtin): biochemical pActivity 4.9
- L3MBTL1 (L3MBTL histone methyl-lysine binding protein 1): biochemical pActivity 4.45
- MAPT (microtubule associated protein tau): biochemical pActivity 4.68

Compound: WAY-646920
